microRNA set: proteasome assembly (GO:0043248)
Species: Homo sapiens
Database: miEAA, GO Annotations indirect mature

microRNAs (123):
hsa-miR-5703, hsa-miR-584-3p, hsa-miR-6804-5p, hsa-miR-16-5p, hsa-miR-6780a-5p, hsa-miR-3689c, hsa-miR-19b-1-5p, hsa-miR-331-3p, hsa-miR-548ai, hsa-miR-6810-3p, hsa-miR-324-5p, hsa-miR-1229-5p, hsa-miR-363-5p, hsa-miR-4455, hsa-miR-19b-3p, hsa-miR-744-5p, hsa-miR-521, hsa-miR-4326, hsa-miR-10b-5p, hsa-miR-766-5p, hsa-miR-4668-5p, hsa-miR-423-5p, hsa-miR-1286, hsa-miR-2052, hsa-miR-1293,
hsa-miR-6748-5p, hsa-miR-4728-5p, hsa-miR-4722-5p, hsa-miR-106b-3p, hsa-miR-6731-5p, hsa-miR-4481, hsa-miR-3689b-3p, hsa-miR-449b-3p, hsa-miR-3184-5p, hsa-miR-6515-5p, hsa-miR-4768-3p, hsa-miR-6878-5p, hsa-miR-6778-5p, hsa-miR-92a-3p, hsa-miR-6743-5p, hsa-miR-1225-5p, hsa-miR-4476, hsa-miR-940, hsa-miR-6133, hsa-miR-5693, hsa-miR-6801-3p, hsa-miR-200a-3p, hsa-miR-6130, hsa-miR-26b-5p, hsa-miR-4254,
hsa-miR-194-3p, hsa-let-7b-5p, hsa-miR-30c-2-3p, hsa-miR-877-3p, hsa-miR-570-5p, hsa-miR-141-3p, hsa-miR-4745-5p, hsa-miR-30b-3p, hsa-miR-19b-2-5p, hsa-miR-6883-5p, hsa-miR-3689a-3p, hsa-miR-6760-5p, hsa-miR-7854-3p, hsa-miR-6127, hsa-miR-6788-5p, hsa-miR-4308, hsa-miR-877-5p, hsa-miR-6876-5p, hsa-miR-98-5p, hsa-miR-744-3p, hsa-miR-93-3p, hsa-miR-769-3p, hsa-miR-6129, hsa-miR-4483, hsa-let-7c-5p,
hsa-miR-4516, hsa-miR-1238-3p, hsa-miR-4688, hsa-miR-24-3p, hsa-miR-301a-3p, hsa-miR-8085, hsa-miR-7106-5p, hsa-miR-484, hsa-miR-548ba, hsa-miR-3613-3p, hsa-miR-320a-3p, hsa-miR-1253, hsa-miR-873-5p, hsa-miR-6766-5p, hsa-miR-4433b-3p, hsa-miR-548ag, hsa-miR-2276-3p, hsa-miR-149-3p, hsa-miR-30c-1-3p, hsa-miR-96-5p, hsa-miR-6785-5p, hsa-miR-1236-3p, hsa-miR-19a-3p, hsa-miR-4710, hsa-miR-891a-5p,
hsa-miR-765, hsa-miR-6873-5p, hsa-miR-6799-5p, hsa-miR-125b-5p, hsa-miR-6851-5p, hsa-miR-4510, hsa-miR-5094, hsa-miR-3689d, hsa-miR-6745, hsa-miR-100-5p, hsa-miR-503-3p, hsa-miR-93-5p, hsa-miR-605-3p, hsa-miR-1273h-5p, hsa-miR-4434, hsa-miR-34a-3p, hsa-miR-6756-5p, hsa-miR-1233-5p, hsa-miR-142-3p, hsa-miR-6888-5p, hsa-miR-19a-5p, hsa-miR-595, hsa-miR-6779-5p
